# positive regulation of erythrocyte differentiation

Organism: Macaca mulatta
Source: Gene Ontology annotations
Aspect: biological process
Evidence codes: IBA biological aspect of ancestor; IEA electronic annotation

Any process that activates or increases the frequency, rate or extent of erythrocyte differentiation.

Genes annotated directly (1):
- ABCB10 (ATP binding cassette subfamily B member 10): involved in, IBA; IEA

Genes annotated directly: involved in, IEA (23):
ACVR1B, ACVR2A, BRD1, ETS1, GATA1, HMGB2, INHBA, ISG15, KAT7, KDM1A, LOC720054, MAPK14, MED1, MIMS2, NCKAP1L, PRKDC, PRMT1, RHEX, STAT1, STAT3, STAT5B, TAL1, ZNF16

Identifier: GO:0045648
Synonyms: positive regulation of RBC differentiation; positive regulation of red blood cell differentiation; up regulation of erythrocyte differentiation; up-regulation of erythrocyte differentiation; upregulation of erythrocyte differentiation
Parent terms: is a positive regulation of myeloid cell differentiation; is a regulation of erythrocyte differentiation
Regulates: positively regulates erythrocyte differentiation
